GeneRIF Biological Term Annotations
Organism: Homo sapiens
Source: Harmonizome
Statements describing functions of genes distilled from biomedical publications

irx: IRX2-DT, CXCL12, IRX5
aej: BLM, MRE11
hyperandrogenic: AR, CYP21A2, GH1, HSD3B1, IGF1, SHBG
efg2mt: GFM2, MRRF
aen: AEN, TP53
  apoptosis enhancing nuclease.  (NCBI Entrez Gene Database, 64782)
icldn: CLDN3, CLDN4
pp4r4: PPP4C, PPP4R4
ssclerosis: EDNRA, EDNRB
reglation: CDH1, CTNNB1, SLC10A2, TP53, TP73
eb1interacting: AURKB, MAPRE1, PPP2CA
sarcandra: BAX, BCL2
il433: IL4, IL4R
cd30stimulated: BCL3, NFKB1, NFKB2, TNFRSF8
hostdefense: APOBEC3C, SERPINA1
fabrys: MTOR, NOS3
populationand: APOE, KCNJ5, PON1
sums: CRLF2, TSLP
orp10: APOB, OSBPL10
allcone: CEP290, IQCB1
nmhciia: MYH10, MYH9
heregulinbeta1: AR, ERBB3, NRG1
dfnb1: GJB2, GJB6, MYO7A
reexpressing: CASP3, PTEN, RB1
ryrs: CLIC2, RYR1, RYR2
prosap1shank2: PACSIN1, SHANK2
individualize: ABCB1, ERCC1, MMP13, TP53, UGT1A1, XRCC1
arter: CYBA, NOS3
jra: ABCB6, ABCG2, CCR5, TNF
erbetaassociated: ESR2, HSPB1
hurregulated: ATF4, ELAVL1, TRIB3, XIAP
